GO term: biotinidase activity
Species: Macaca mulatta
Database: Gene Ontology annotations
Description: Catalysis of the reaction: biotin amide + H2O = biotin + NH3.
Identifier: GO:0047708
Parent terms: is a hydrolase activity, acting on carbon-nitrogen (but not peptide) bonds, in linear amides
Aspect: molecular function
Evidence codes: IBA biological aspect of ancestor; IEA electronic annotation

Genes annotated directly (1):
- BTD (biotinidase): enables, IBA; IEA
